Gene set: GATA5
Species: Homo sapiens
Database: Harmonizome dataset JASPAR Predicted Human Transcription Factor Targets 2025
Description: GATA binding protein 5. The protein encoded by this gene is a transcription factor that contains two GATA-type zinc fingers. The encoded protein is known to bind to hepatocyte nuclear factor-1alpha (HNF-1alpha), and this interaction is essential for cooperative activation of the intestinal lactase-phlorizin hydrolase promoter. In other organisms, similar proteins may be involved in the establishment of cardiac smooth muscle cell diversity. [provided by RefSeq, Jul 2008] (NCBI Entrez Gene Database, 140628)
Link: https://ncbi.nlm.nih.gov/gene/140628
Set type: transcription factor
Association: target gene-transcription factor associations predicted using known transcription factor binding site motifs
Measurement: association by computational motif search

Genes (1003):
H4C15, TNFSF9, H3C7, CRLF2, CT45A8, DAB2, CXCL10, TRAT1, DBF4B, BTN3A3, GRIK5, PNKD, KIR3DL2, OR6A2, TAAR6, CENPW, OR51B2, PM20D1, F13B, ZNF547, POLR3G, IQCJ, CT45A7, CT45A10, SPINT4,
OR8H1, TYRP1, OR8I2, BUB1B-PAK6, OR8J3, PTMS, OR5B17, TAF11L12, OR10G7, SLC25A52, BLVRA, OR6K2, MOV10L1, PCDHA6, OR5M3, IFNAR1, GUCA1ANB-GUCA1A, HSD3B1, OR2T27, FEN1, MPZ, TXK, TDG, UQCC6, PRKD2,
ZNF705G, HOXC12, CPA4, AKR1C1, CXCL8, OR56B1, OR2J3, PCNX4, PMPCB, ZNF609, PCDHA1, CRISP3, AGAP6, OR8J1, IQCK, HMHB1, SCN3A, IMPG2, LANCL1, OR4F15, KRTAP6-2, PCDHA8, GLYAT, OR10C1, OR2W1,
ACKR4, GCFC2, P2RY14, PCDHB14, FCRL1, PRR23D2, A1CF, KRTAP19-7, MBD4, PPIH, ARMCX4, UBN2, KNL1, TCTN2, RNF7, RMDN2, GFI1B, ATP6V0E1, SMR3B, SART3, KLHDC7B, ANTXR2, TFPI, GNRHR, ASDURF,
OR9A4, ATP2C1, TMEM258, FADS2, ISG20, CUL1, PMEL, NCOA1, AADAC, OR51M1, SEC61A2, PLS1, SPINK5, KCNJ8, OR2C3, MAGEB10, PCDHB11, BECN2, ARHGEF33, ZNF175, FGF13, MTMR9, KRT20, LAMP5, OR51A2,
IGFL3, GKN1, ACAD10, C6orf89, OR52L1, TF, NCAPG, CAMK1G, CYP7A1, ZBTB1, CTCFL, OR13H1, LDHD, PHLDB2, TMPRSS11F, CACNA1D, PNRC1, NUTM2D, NUTM2B, NUTM2A, PRSS16, ADH1B, TSLP, PTPRU, PCDHA3,
RAD17, ATAT1, KIF3A, PCDH15, ARL14, ERC2, ZSCAN30, RARB, SUCO, LY6S-AS1, SCN2A, CUX2, DTX4, H2AC11, CENPS-CORT, OR5P3, CHGA, KERA, DSCAM, ARHGEF6, STOML3, RGS18, SHOX, KLF1, KLHDC2,
CD84, ARHGAP11A, PCDHGB2, RFPL2, OR51A4, API5, CNGA2, KLHL8, PCDHB3, OR6C3, WNT2, SLFN14, CDCA7, KRTAP19-6, IL1R1, SGCZ, CYFIP2, TRIQK, PGLYRP3, SOAT1, MAB21L2, MGAT4C, KHNYN, OR5AN1, TNFSF18,
IFI44L, CARMIL1, PBOV1, CMTR1, ARMC8, CHL1, KCNJ13, NAA35, OR5B12, NPIPB9, ADIPOR2, RABGGTB, ERAP2, OR2A4, MYRFL, SRD5A3, HIF1AN, KIR2DL3, AAR2, PTRH2, DUSP22, KCNU1, ALAS2, GPR149, LEAP2,
OR1L1, KLHL4, EID2, GADD45A, TTR, CEACAM21, OR4C3, PPP1R37, GMNN, KIR2DS4, OR10G8, BHMT2, PCYT1B, CCDC30, NOX5, KIR3DL3, XIRP2, CFAP69, ACR, DCLRE1B, TBCA, GOSR1, ZFHX4, ALG1L2, SAXO6,
SAA2, OR52I1, OR2AT4, OR5AL1, ADGRD1, DLC1, DHX34, HNMT, SLC35A3, CCR2, PDE6H, SERPINB12, MAP4K2, ZNF770, TSBP1, MOGAT3, LCE7A, ZFP42, FCRLB, KCNRG, PSMD7, NSRP1, PTPRC, PIP5K1A, CFHR1,
CDH19, SPMAP2L, BDKRB2, KIR3DL1, HRNR, C1QTNF1, GPX6, GPR107, AARSD1, OCRL, KRTAP9-1, TCAF1, CRIPTO3, GDPD1, FOLR3, MUC19, KREMEN1, PCDHA10, CPB2, CCDC169-SOHLH2, OR4K5, OR4Q3, PLA2G12B, CALU, SPARCL1,
CYP4Z1, GTF2H2C, ZNRF3, CD200R1, MBNL2, KLHL20, FERRY3, PKN1, TAAR1, TARP, COX11, STXBP4, KLF7, A4GNT, RPL35A, TMEM17, OR5K3, KIAA1586, OPRM1, OR5AR1, ZNF776, KIF24, ARL17B, PLEKHS1, COX7A2,
CNTRL, GSTA5, CETP, CDCA3, TCEAL2, DIDO1, MIDEAS, BNIP5, ITM2B, PRPSAP2, GOLM2, KCNK2, VN1R4, TBC1D14, PLPP6, SCYGR10, GPC5, DEFB114, PCDHGA11, FMC1-LUC7L2, CPQ, H2AP, DOK1, FAM47C, GLRX,
RBM19, COX4I1, TRHDE, OR2F1, FUNDC2, SPATA21, TPD52L1, PARP8, SPATA31D4, SPATA31D3, MLIP, BPNT1, AP1M1, NRP2, SLC6A5, SPATA6L, CYP2U1, OR1Q1, PIR, MYH15, LGALS3, OR56B4, GUCA2A, STEAP4, WFDC11,
DUSP21, IL17RD, RPL39L, CCDC47, ITPRIPL1, TBC1D31, NEUROD2, PCDHGB1, LRRK2, OR10P1, IMPG1, C3AR1, ZBED8, IL33, RPLP1, PPDPFL, SERF1A, SERF1B, ITIH5, FAM229B, TRIML1, TRMT9B, PDZD9, PSMC6, IL1B,
FAM151A, OR9G9, CATSPER2, LRRC9, IFT43, TNNI3, FAM47B, UGT2A3, UCK2, TMCO1, RPF1, SLC36A4, CYP3A5, MRPL49, FAU, OR6C65, RPL27, GRHL3, PCNA, CDS2, INPP1, KRABD2, SOAT2, TTC32, DMXL1,
OR1A1, SLC25A21, CCDC25, FMO3, ZNF22, OR4C12, STMP1, THEM4, TGIF2LY, TGIF2LX, OR1J1, ANK2, TTK, GDF3, MTMR2, SPHK2, RPL18, ANKRD33, SNAI1, CACNA1C, ESCO2, IL1R2, XRRA1, DSPP, DEFB109B,
CD5L, TNPO2, FABP9, GRWD1, NR1H3, ZP2, NRG4, IL33R, IL18R1, KRTAP19-1, MYO3A, PCDHGB4, DNAH12, RIMKLB, AADACL3, FFAR4, ATP6V0D2, NXT2, GRM3, FTH1, JPT1, NDUFC2, RTCA, BTN3A1, MROH9,
KRTAP25-1, PYDC2, OR4C16, SLC60A2, ZNF284, OR2T5, SCG5, OPN1MW3, CASP5, OR8U3, CREBRF, IGFBP1, CGB5, FOXO4, HMGXB3, SLC27A3, ATP6V1C2, LRRC8D, OSBP, RTL9, SLC10A4, CTAGE8, CTAGE15, KRTAP2-2, TM2D1,
PEX26, TBX19, STK38, LPO, LRAT, OR1L6, RPS6KC1, GMPS, PIK3C2G, RPS6KB1, TUBD1, ABCA10, CRHBP, PCDHB13, ABHD3, LYZL1, LSMEM1, RUFY4, ERLN, RAB40A, NRL, SELENOP, GALP, SNAP29, AGXT,
ACAP1, SLC16A9, TERF2IP, OIT3, TMEM125, SLC19A1, SEH1L, CRISP1, SHROOM3, PLN, MPP4, DSG2, OR2AE1, SNPH, ARSL, PRR14L, TRPV1, ST3GAL5, KIF23, ZNF662, WFDC13, SPATA7, SLC47A1, GNLY, ERCC6L,
OR4L1, DCP2, CIBAR1, TMEM86B, CCDC179, CYSLTR1, LDHB, MSH4, OR11H1, OR11H12, IFNA4, IFNA10, PRAMEF14, OR56B2, IMPA1, CD163, SAA2-SAA4, AKR1C8, COX7B, SLC38A1, MBOAT4, SYNDIG1, TPSB2, SNX27, CGNL1,
OR51F2, ZNF391, PGCKA1, TRIB3, GEMIN8, TPH2, CCNG1, CT45A5, MRGPRX1, SUOX, PIH1D2, PCDHA5, NKAPD1, TNNI1, OR52E5, CLDN10, PRIMPOL, BTBD8, NEUROD6, VWF, ZNF765, PCDHA11, SMIM30, CSNK1G3, GPR155,
GATA6, EDNRA, OR4F3, LYZL6, GPSM2, RERG, TAS2R10, LDLRAD4, LIPM, ABCA9, ZNF17, BASP1, LRRC70, APOH, FAM216B, NOLC1, CDC73, PFN2, TRAM1L1, ADAM22, MEAK7, NEGR1, OR5K4, CGB2, HPGDS,
PCDHGB5, HEPACAM2, NRIP3, OR52B2, RPN2, ZNF341, SNX2, MAP3K13, PDPK1, MCM10, OR52R1, RIPPLY2, FDXACB1, OR10A3, DEFB134, OR10J5, BRINP3, CENPK, PPWD1, OR6N2, OR1A2, PPP1CB, FOXRED1, SRPRA, C4BPA,
IFNA21, DNAJB7, ADGB, CRY2, DCAKD, SLC9A4, HSPB3, SLC25A37, PROK1, NUP155, TXNDC8, FAM228A, ACVR1B, SLC45A2, SLCO1B3, IGSF6, STATH, LGSN, KBTBD2, BLOC1S6, OR2B11, SCYGR3, DHDDS, CUTC, SCG2,
CECR2, NTS, AADACL2, GPM6A, CFAP91, PTGS1, COMT, MYT1L, OTOGL, OR5I1, SPX, TFAP2D, MMP8, TSHB, TLR4, HSFX4, USP25, E2F6, CNBD1, MALSU1, OR2T1, LRRC39, MPP2, AMMECR1L, OR4M1,
SPRY1, TBC1D12, SDE2, ZNF486, PCDHGA5, OR5AS1, EBLN2, DIS3L, ADHFE1, KRT12, CHMP6, RGS21, GNE, SLAIN2, IREB2, PITRM1, MYOT, OPN1SW, TTBK1, ZCRB1, DDX20, GPR52, ABHD16A, STK17B, KLRC3,
APOBEC3C, PCDHGB3, CLDN22, RRP12, PGAM4, NXF3, ZNF705A, APOBEC3H, LIMCH1, UGT2B4, SOCS4, KLRK1, BMP5, CXCL1, OR4A15, OR52K1, TAS2R9, TMPRSS11A, CDH26, SIGLEC1, MAP2K5, MED20, ARMC1, MARS1, NMBR,
VTA1, CARD6, SPDYA, CFAP300, TMCO2, NSG1, CCDC171, KLHL31, MTF2, GOLGA1, DIMT1, ASIC2, FXR1, UGT2B10, EXOSC4, LRRC28, TTC23, RRH, SPRR5, SPACA1, FAM124A, OR8U1, CALB1, CROCC, ZBTB5,
TCEAL1, ZNF709, UMPS, RCSD1, OR1C1, RALA, ZNF66, ZNF224, COL3A1, PCDHB8, SEMA3E, ANXA3, OR5P2, XRCC5, CCDC77, KDM5A, RIPOR2, ACSL3, SQOR, SAMD7, OLFM3, PIGV, NPPB, SLC22A24, ZNF304,
SCYGR6, DNAJC16, CASP9, HMOX2, LGI4, MINDY4B, NFILZ, HFE, KHDC1, ANXA10, IGIP, HCAR3, HCAR2, CHAF1B, RPL38, ZG16B, PIGC, LPAR4, CA5B, BRMS1L, FGF7, CD200R1L, PRPS1L1, OR52E1, THAP10,
RPIA, EIF2AK3, ETS2, GUSB, FGB, CDK8, CLEC6A, MRAP, TMT1A, BHLHE22, LMO7, NEDD1, ATXN7L3B, CD1E, SPOCK1, TBR1, REXO2, ARF6, OR2L13, FAM3C, H2BC4, OR10G2, CFAP54, CFAP58, SLC52A1,
AIFM2, SCGB1D1, TBPL2, PRPF19, ECSIT, RAD51AP1, THEMIS, PIGK, EFHC2, HIPK1, REG1B, PPP1R2B, SEPTIN14, CXCL9, AMN1, SLC22A4, ACTRT3, MYL6B, PRSS23, ARHGEF9, LCE6A, RAD54L, CBLN2, SLC28A1, TRMT10C,
ZSCAN23, DEFB103B, KHDC1L, OR9K2, SOSTDC1, ABCB8, COPS3, ENO2, PCDHB2, DEFB105A, SYT9, SNRNP27, NANOS1, SASH3, PNRC2, TMEM52B, GPATCH2, AGR3, DCDC2B, RO60, IL37, GC, SCHIP1, TSPYL2, LYRM9,
TSACC, PDXDC1, SLAMF6, C1QTNF7, KDM2B, TRDN, ZNF286A, CBLL2, FGA, SRI, LRRC53, STRA8, SENP5, ZEB1, INSL5, SPATA17, VPS25, GAREM1, DSE, YJU2B, UBL7, ALPK3, CCAR2, OR4M2B, STEAP2,
RCBTB1, KRT40, LACC1, STRADB, TBC1D8B, PHOX2A, CNKSR2, LARP7, ZNF700, PLEKHO1, NDFIP1, CALHM6, PRPF38A, MAS1L, ANKRD50, AIMP1, OR14L1, LGALS12, PODXL, RORA, PSMD9, NUMB, IFNE, KLHL18, PBX1,
PGRMC1, KRTAP24-1, LMCD1, CASS4, ZNF260, RBM48, SPATA31F3, MICAL2, WSB2, SLC25A15, DTWD2, OR5T3, ATP5MC2, RAB11FIP5, LIPI, STK31, OR8H3, MFAP1, NOL6, ZNF18, RIMBP2, BBS12, SRRM5, H3-3A, IMMP2L,
ANKDD1B, P2RY10, RABGAP1L, GPNMB, ERICH2, MGARP, ZNF30, NR1H4, PRKAR2B, OTUB2, SCYGR2, CFHR2, RFC3, AGAP4, NUDT2, SULT1B1, CIART, TPX2, TMEM9, SARM1, ITIH6, SOX13, AADACL4, OR2B3, HDAC6,
SULT1A2, KDELR3, TMSB15C
